Pseudophakic corneal edema
Homo sapiens, DisGeNET, all sources

UMLS: C0339263
Class: Disease or Syndrome

Score below 0.1, mostly text-mined (10):
- CLU (clusterin)
- CTNNB1 (catenin beta 1)
- FN1 (fibronectin 1)
- IFNG (interferon gamma)
- IL2 (interleukin 2)
- CXCL8 (C-X-C motif chemokine ligand 8)
- ITGA4 (integrin subunit alpha 4)
- TGFB1 (transforming growth factor beta 1)
- TGFB2 (transforming growth factor beta 2)
- TGFB3 (transforming growth factor beta 3)
